# Meningococcal Infections

Organism: Homo sapiens
Source: Enrichr library DisGeNET
Set type: genes associated with a disease
Resource: https://www.disgenet.org

Genes (66):
- CFB (complement factor B)
- NMB (neuromedin B)
- CXCL11 (C-X-C motif chemokine ligand 11)
- ZMIZ1 (zinc finger MIZ-type containing 1)
- ABO (ABO, alpha 1-3-N-acetylgalactosaminyltransferase and alpha 1-3-galactosyltransferase)
- CD46 (CD46 molecule)
- PRDM11 (PR/SET domain 11)
- ACE (angiotensin I converting enzyme)
- FCGR2B (Fc gamma receptor IIb)
- IL10 (interleukin 10)
- CFHR1 (complement factor H related 1)
- SERPING1 (serpin family G member 1)
- TMPRSS15 (transmembrane serine protease 15)
- PC (pyruvate carboxylase)
- CPB2 (carboxypeptidase B2)
- DEFB1 (defensin beta 1)
- CXCL10 (C-X-C motif chemokine ligand 10)
- PRH2 (proline rich protein HaeIII subfamily 2)
- OLA1 (Obg like ATPase 1)
- IL1RN (interleukin 1 receptor antagonist)
- CFH (complement factor H)
- CXCR4 (C-X-C motif chemokine receptor 4)
- SERPINE1 (serpin family E member 1)
- ADD1 (adducin 1)
- TLR2 (toll like receptor 2)
- MYO16 (myosin XVI)
- GAPDH (glyceraldehyde-3-phosphate dehydrogenase)
- LAMC2 (laminin subunit gamma 2)
- MYO16-AS1 (MYO16 antisense RNA 1)
- IL4 (interleukin 4)
- DEFA4 (defensin alpha 4)
- TLR4 (toll like receptor 4)
- GRM5 (glutamate metabotropic receptor 5)
- IL1B (interleukin 1 beta)
- CFD (complement factor D)
- CNTNAP5 (contactin associated protein family member 5)
- SFTPD (surfactant protein D)
- SLC11A1 (solute carrier family 11 member 1)
- C7 (complement C7)
- PRH1 (proline rich protein HaeIII subfamily 1)
- IL1R1 (interleukin 1 receptor type 1)
- FBXO15 (F-box protein 15)
- PLG (plasminogen)
- IL4I1 (interleukin 4 induced 1)
- DHPS (deoxyhypusine synthase)
- CEACAM1 (CEA cell adhesion molecule 1)
- CFP (complement factor properdin)
- SFTPA1 (surfactant protein A1)
- CES1 (carboxylesterase 1)
- MBL2 (mannose binding lectin 2)
- CFHR3 (complement factor H related 3)
- ST11 (suppression of tumorigenicity 11 (pancreas))
- CSF2 (colony stimulating factor 2)
- TNF (tumor necrosis factor)
- IL1A (interleukin 1 alpha)
- MIF (macrophage migration inhibitory factor)
- ADRB1 (adrenoceptor beta 1)
- FCGR2A (Fc gamma receptor IIa)
- ALCAM (activated leukocyte cell adhesion molecule)
- C11orf40 (chromosome 11 putative open reading frame 40)
- IGHA1 (immunoglobulin heavy constant alpha 1)
- ADAM32 (ADAM metallopeptidase domain 32)
- FCGR2C (Fc gamma receptor IIc (gene/pseudogene))
- NUP62 (nucleoporin 62)
- F3 (coagulation factor III, tissue factor)
- SFTPA2 (surfactant protein A2)
